GO term: positive regulation of DNA-templated transcription initiation
Species: Homo sapiens
Database: Gene Ontology annotations
Description: Any process that activates or increases the frequency, rate or extent of DNA-templated transcription initiation.
Identifier: GO:2000144
Synonyms: positive regulation of DNA-dependent transcription, initiation; positive regulation of DNA-templated transcription, initiation; positive regulation of initiation of DNA-dependent transcription; positive regulation of transcription initiation, DNA-dependent
Parent terms: is a positive regulation of DNA-templated transcription; is a regulation of DNA-templated transcription initiation
Regulates: positively regulates DNA-templated transcription initiation
Child terms with annotated genes: positive regulation of transcription initiation by RNA polymerase II (61)
Aspect: biological process
Evidence codes: IDA direct assay; IMP mutant phenotype

Genes annotated directly (9):
- BCLAF1 (BCL2 associated transcription factor 1): involved in, IMP (has input TP53) PMID:17938203
- CEBPA (CCAAT enhancer binding protein alpha): involved in, IDA PMID:28186500
- FOSL1 (FOS like 1, AP-1 transcription factor subunit): involved in, IDA PMID:23027619
- JUN (Jun proto-oncogene, AP-1 transcription factor subunit): involved in, IDA PMID:23027619
- MITF (melanocyte inducing transcription factor): involved in, IDA PMID:12204775; IDA PMID:8995290
- NME2 (NME/NM23 nucleoside diphosphate kinase 2): involved in, IDA PMID:19033359; IDA PMID:19435876
- RPS3 (ribosomal protein S3): involved in, IMP PMID:18045535
- SETX (senataxin): involved in, IMP PMID:21700224
- TWIST1 (twist family bHLH transcription factor 1): involved in, IDA PMID:17332325

Further genes annotated to more specific terms (61):
MED11, TAF4B, TBP, TAF8, MED14, ZNHIT1, MED18, MED27, TAF11, KAT8, CAND1, MED7, MED21, MED6, MED31, MED4, MED23, MED8, TAF7, MED29, MED9, MED28, PSMC6, MED22, TAF5,
GTF2A1, PAXIP1, TAF6, MED15, TAF4, NFKBIA, TAF9, PIAS1, TP53, TAF10, MED10, MED25, TAF2, MED19, MED30, MED1, MED16, HNF1A, SUB1, TAF1, DHX36, NFKB1, NKX2-5, CREB1, MED12,
MED17, TAF3, HNF1B, MED13, TAF12, MED20, TAF13, MED24, SRF, GTF2A2, MED26
